Organism: Drosophila melanogaster
Source: Alliance of Genome Resources curated wild-type expression

Genes expressed here (1):
- Zasp52 (Z band alternatively spliced PDZ-motif protein 52): (adult stage, immunohistochemistry) PMID:21867777

Further genes annotated to more specific terms (3):
Act79B, dsx, fru

Structure: male abdominal muscle cell
Any muscle cell (FBbt:00005074) that is part of some male abdominal muscle (FBbt:00059016).
Identifier: FBbt:00003505
Parent terms: is a adult somatic muscle cell of abdomen; is a male-specific anatomical entity; part of male abdominal muscle
Child terms with annotated genes: muscle cell of muscle of Lawrence (2); male genital muscle cell (1)
